# phosphatidylserine lysophospholipase A1 activity

Organism: Homo sapiens
Source: Gene Ontology annotations
Aspect: molecular function
Evidence codes: EXP inferred from experiment; IBA biological aspect of ancestor; IDA direct assay; IEA electronic annotation

Catalysis of the reaction: a 1-acyl-sn-glycero-3-phospho-L-serine + H2O = sn-glycero-3-phospho-L-serine + a fatty acid + H+.

Genes annotated directly (6):
- PNPLA7 (patatin like domain 7, lysophospholipase): enables, IEA
- PLA1A (phospholipase A1 member A): enables, EXP PMID:10196188; IEA
- ABHD12 (abhydrolase domain containing 12, lysophospholipase): enables, IDA PMID:30237167; IBA; IEA
- ABHD12B (abhydrolase domain containing 12B): enables, IBA
- LIPC (lipase C, hepatic type): enables, IEA
- LYPLA2 (lysophospholipase 2): enables, IEA

Identifier: GO:0120560
Synonyms: phosphatidylserine lysophospholipase A1-type activity
Parent terms: is a lysophospholipase A1 activity
